Organism: Homo sapiens
Source: miEAA, GO Annotations indirect mature

microRNAs (3):
hsa-miR-146a-5p, hsa-miR-26b-5p, hsa-miR-335-5p

microRNA set: integrin alphaM-beta2 complex (GO:0034688)
